# GOBP_CELLULAR_RESPONSE_TO_STRESS

Organism: Homo sapiens
Source: MSigDB 2026.2.Hs, GO biological process

cellular response to stress

Members (1830):
FBXO31, PYROXD1, FBXO44, RTN4RL1, SPINDOC, GCNA, ZNF385A, RHBDD2, SDE2, TOP2A, PIGBOS1, UFD1, SOD1, FIS1, UBE2V1, NFE2L1, HMGB1, POLD4, HSP90AA1, BATF3, FANCA, EEF2, IFI16, DDX11, BAK1,
TRPV1, CYP1B1, RBL1, CD74, FANCF, SLC25A23, PARP9, HSPA1B, INHBB, MAPK8IP3, RAD1, TELO2, SPRTN, PARP3, PAK5, ELAPOR1, NPAS2, WRAP53, WNT16, SLC25A24, FGFR2, PRNP, POLE2, PAK3, PHLDA3,
CDK9, E2F1, TAF9, MACROD1, LONP1, ZDHHC20, BAG6, AEN, SLF1, UBA6, GORASP2, ADCY9, PARP8, SCIMP, STAU1, UCHL3, HERC5, LIG1, SLC9A1, LYN, PARP4, MSL2, RAD9A, SIRT4, PRDX1,
TIGAR, STXBP4, NUDT16L1, PDIA2, TBX2, PKN2, PSMA2, GINS4, CDCA5, PARP6, YBX3, BRD9, BRD4, XAB2, HMGA1, TMEM238L, CSNK1E, NSMCE4A, KAT2B, MCM8, PAK6, MCMDC2, ACTR2, SCN11A, PTEN,
RAD9B, STOML2, XRCC6, CASP1, INO80C, POLE3, PSMD10, FLYWCH1, BCAP29, ALKBH1, PML, BABAM2, PPM1D, ERP27, CDKN1B, RBM24, RTN4, CD36, PLA2R1, PRKAA2, AKT2, NUDT1, CLCN2, MIR210, DAXX,
NEIL3, RIF1, ATG7, MICU1, SMCHD1, ADCY4, PIK3C3, SNW1, ALOX15, HSP90AB3P, DHX9, CDC45, CCNH, PDGFRA, ATXN7L3, WNK2, RUVBL1, STAT3, RADX, DDAH1, GPX6, TAF5, MAP2K5, BAG3, SEL1L,
ANG, KLF10, OARD1, PPP4R3B, CDKN2A, QRICH1, FXYD2, MIR222, IGHMBP2, MIR193A, NPRL2, UBE2N, MGARP, MICA, UCN3, ATR, PPARGC1A, SFRP1, APOA4, OPA1, PPP2CA, CEBPG, PDPK1, MAN1B1, SLX1B,
EME2, RASSF1, TFDP3, MAP2K3, RPS6KA3, USP28, TAOK1, RNF167, HGF, WDR24, NEIL1, TBC1D7, TOP2B, LRRK2, PUM2, SMUG1, EPAS1, NET1, DPF2, PKD2, PCLAF, ALKBH8, RET, MIR20A, METTL22,
AUNIP, KDM1A, ALB, PNKP, GPX5, MIRLET7B, MAGEA2, TAF12, MAP2K6, AMBP, UVRAG, TMUB1, HMCES, MTA1, UBE2B, YWHAZ, CBL, MAP1LC3C, RAD51AP1, EYA4, OOEP, KAT2A, CLEC16A, UBQLN2, PSMB1,
PCNA, RHBDD1, PRKAR1A, PAWR, ENY2, MGME1, SLC12A6, IER5, RNFT1, ARL6IP5, EEF1E1, ATP2A3, TAF2, SUMO4, FAS, MSH3, TXN, ID2, FOXO3, MIR140, CIDEA, HUS1, FNIP1, ANGPT4, PMS2,
ULK3, RNASEH2C, RNF185, MCM6, SHPRH, PRKAR2B, RTN4R, SENP3, MCM3, UBXN2A, SGF29, YWHAE, PRKCG, TTC23L, ERCC4, POLD3, UBXN8, NEK1, CASP4, CFTR, HMGB2, OTUD4, PDCD10, JUNB, DHX36,
VCP, FAAP100, MIR96, CCDC117, STC1, POLD1, SUV39H2, OPRM1, BCL7B, PJVK, SRC, EXD2, METTL14, EPHA2, CDK7, MEF2C, FIRRM, MAPK8IP2, RNF169, CNTF, SF3B3, PDS5B, KAT7, UACA, SEL1L2,
MNAT1, MAPK11, RBBP8, AFF1, DNTT, NONO, RBBP6, PRKD1, CTPS1, FANCM, NRBP1, TRAIP, RRAGA, G6PD, YBX1, RASGRF2, MTR, PIAS4, USP25, ATAD5, DRD2, MSH5, CSPG5, VCPKMT, KIN,
PSEN1, MMP3, MTREX, RRM2B, GBA1, TDP2, WFS1, SET, DEPDC5, UBE2U, ACAA2, ARID1B, NSMCE1, H2AX, PHF13, DNAJC18, SESN1, YME1L1, SCN2A, QARS1, CXCL12, TOPBP1, RECQL4, MAPK1, PDK4,
ITFG2, PRKCD, ATXN7, POGZ, MUS81, KRT13, MAN1A1, ASPSCR1, TANK, CCS, PTGS2, PARP10, KICS2, HERC2, STT3B, AIFM1, OSER1, SESN3, ZRANB3, FAM111B, PLK2, SNAP29, DYRK2, XRCC1, AIM2,
CLSPN, TSC1, AKR1C3, NCK2, MAPK15, GTF2H1, SHISA5, AVPR1A, DERL3, CSNK2A1, HPF1, RIPOR1, PWWP3A, HSPA1A, FUS, PARG, HELQ, HSBP1L1, PDGFD, SKP2, WRN, FAM8A1, JAK2, ATG13, MIR132,
PPARG, RHOB, JUND, EGFR, HSF2BP, ZNF432, PDK2, EPO, NREP, NPM1, USP19, BKGD, SAMHD1, UBE2T, SOX4, CFLAR, ADCY6, MTOR, PIDD1, ROMO1, COMMD1, GTF2H5, FAM111A, ASF1A, GABARAPL1,
TMTC3, PICK1, AGAP3, CLPB, HSPA6, KIR2DL4, PXN, SLC38A2, RAD21, POLG, TSPO, PEX12, TADA3, ERMP1, RFC2, GPX4, SLU7, SMARCE1, RRAGC, POLI, RWDD3, NUDT15, DCLRE1B, UBXN4, STX4,
KCNK2, RMI2, ATP2A1, AKT3, CDIP1, MARCHF6-DT, OMA1, KMT5A, EME1, TRIP12, RTCB, RPA4, SRD5A1, EEF2K, INTS3, MARCHF7, INO80, GPR155, FAM162A, NOP53, EDEM3, TRIB3, VRK1, TERT, EDNRA,
NQO1, TIPRL, MAP1LC3B2, GPX3, MLH3, MIR21, OPTN, MAN1C1, NIPBL, SIN3A, INO80D, HUWE1, EYA3, GFI1, BCL7A, SETMAR, RNF121, HRAS, NPPA, CITED2, EIF4G1, IL18BP, CRYAB, CREB3L3, BMPR2,
HMOX1, ERRFI1, MTSS1, ZNHIT1, POLM, CDK6, FOXM1, PAQR3, TAOK2, CHORDC1, TFIP11, UBE4A, GGN, PSMD14, PYCARD, PDIA6, HSPA5, TMEM259, DCPH1, MFSD2A, GPS2, SUSD6, XRCC3, DONSON, CLGN,
CLN3, CCDC13, TGFB1, CUL4A, BMAL1, UFC1, FOXRED2, COPS5, MAPK9, BRD7, GTF2H2C, FIGNL1, MEN1, FNIP2, ING2, CPEB4, NOL3, NFE2, STK39, MGAT3, GTSE1, LIG4, SAR1B, DNA2, TREX2,
PSMB7, TDP1, BAD, BRME1, ERCC8, MIR135A1, IKBKB, RNF8, GEN1, DNAJB14, RAD51B, RNF168, TRPV4, RPA2, SIK2, WIPI2, NTHL1, FZR1, SETD7, BCL2A1, UBR5, MYLK, JMY, GSTM1, MSH2,
AQP1, VRK2, NUAK1, DGKZ, ARIH1, AP5Z1, JKAMP, UBR4, ALKBH2, SPO11, CRADD, ARG2, PELI1, ADO, BCL3, NEDD4, PLK3, FEN1, SLC30A9, FOXP1, PMAIP1, RNF126, CERS2, BCCIP, SMYD2,
FOXO1, RPS6KA6, CGAS, AGR2, PTN, PTPRK, THG1L, YAP1, P4HB, USP45, ARID1A, HDAC10, ZSWIM7, SMG1, NUPR2, ING3, CRHBP, KREMEN1, DDIAS, GML, BAZ1B, MAP3K20, SLC7A5, HIPK2, TAF9B,
ADCYAP1R1, SLC34A1, FH, ALKBH7, PRKACA, FBXO5, PARPBP, IRF7, TAF6, PHF1, RNFT2, SKP1, TOR1A, ING4, PSMA3, NR1H3, ZC3H12A, NIBAN1, BIVM, BRCC3, SPRED1, ATF2, PARP16, PTPRS, CEBPE,
POLB, NUCKS1, ERLIN2, NACC2, CSNK2A3, RASGRF1, RAD51D, NPRL3, SMC5, UBXN6, DBF4, EDN1, KPTN, PMS2P6, TRIP13, TAF10, ADCY8, PARP2, GNL1, ATRIP, HROB, WRNIP1, SPATA22, AKTIP, VKORC1L1,
XPA, MAP3K7, TICRR, AFF4, NINJ1, RBBP7, NFKBIA, MUTYH, FBXO45, MIR431, RNF138, NME1, AQP5, SLF2, INIP, IFFO1, SLX4, TBL2, IKBKG, DNAJC7, RBM38, FBXO17, PIN1, TRIM21, HNRNPA1,
BNIP3L, UBAC2, HIC1, HMGA2, MYBBP1A, ECPAS, EYA2, BFAR, ADCY3, MAPK14, RCHY1, PPP4R3A, TMEM109, FBXW4, TERF2, DHRS2, ENSG00000274276, MSTN, ANKLE1, SPIRE1, STX17, FBLN5, STX2, SPRED2, FOSL1,
AATF, TFAP4, ATOX1, TRPV3, S100B, TOPORS, APAF1, SIRT1, NEK4, YPEL3, YWHAG, AIFM2, SMARCD3, PARK7, PRDM9, FOLR1, DNMT3A, SP100, CLU, RHNO1, BCAP31, TEX264, RSL1D1, MYO6, PRKCH,
WNK1, TRIM32, HYOU1, PYCR1, POLE, RFC3, EIF2AK4, MIR126, ERLIN1, TMTC4, BOK, CDKN2D, TBC1D24, SVIP, SEC22B, ZGRF1, SPIDR, CTH, IGFBP6, CHD4, ASCC2, RRP8, PMS2P5, KEAP1, AFG2B,
CALR, PSMB4, MIR10A, SMARCC2, PPP1R10, PMS2P1, ATG5, NCOA6, EIF2AK3, XPC, INHBA, NUP160, VEGFA, XIAP, DELE1, MAF, FANCE, RAD54L, RRAGB, MIF, ABCA7, WNK3, BCL2L11, VPS41, FAAP20,
BOD1L1, MTARC1, ADCY5, MANF, HP1BP3, TMEM161A, TAOK3, MAD2L2, DNAJA1, CHAC1, SERPINB6, MIR145, GET4, UBXN10, RUVBL2, CCNA2, PAXIP1, MGST1, HSP90B1, FABP1, USP16, NFRKB, ETV5, MAGEA2B, ANKZF1,
SLC25A14, ZNF365, MASTL, BATF2, CHRNA4, MAPT, GABARAP, PSME4, PIK3R4, NPLOC4, TCIM, TRAF2, DNAJB12, CHD1L, UPP1, SREBF1, HLTF, DDX1, NFE2L2, ERP29, ARNT, PMS2P3, CUL1, RBX1, MARCKS,
EHMT2, DDX3X, KMT5B, GCH1, GCGR, VPS72, MEIOC, HSP90AB1, SPI1, UBQLN4, ACD, MSRA, RNF139, THBS4, CYBB, CDKN2AIP, EIF2S1, HSP90AB4P, ANO1, LARS1, PRKAA1, USP43, KIAA0319, FANCG, NOD1,
RORA, IRF3, XBP1, AKR1B1, PDK1, MC1R, DNAJC2, POLN, NABP1, BCLAF1, NEK6, PENK, GPX2, ABRAXAS1, HDGFL2, RNASEH2A, RFC5, KHDC3L, MIR543, MPG, NHEJ1, TSLIG1, KLHDC10, HINFP, NBN,
DNAJB6, PLEC, MDC1, FMN2, FAAP24, BRSK2, ERN2, LRRC8C, SH3GLB1, UCP1, HTATSF1, UBE2V2, CHCHD6, EGLN2, LCN2, ZFP36L1, TRRAP, CREBZF, PLIN2, SUV39H1, PRKACG, IMPACT, MID1, ERLEC1, PRR5L,
WDR45B, BCL2L12, STK11, SMARCC1, CAMKK2, RRM2, PDIA3, PTK2, FANCI, GPX1, MT3, MDM4, CDK2, APEX2, SEC61B, TOP3A, DCTPP1, CDK1, MBD4, TTI2, CREBBP, PRKDC, FAN1, PPP1R15B, CBX8,
AXIN2, MAFB, TET1, PEX5, PPEF2, HIPK1, ZFYVE1, PSMA6, UVSSA, BACH1, POLK, ECRG4, SUPT3H, SCAP, AUP1, FIGNL2, ARHGEF2, CUL3, USP3, ZBTB38, FANCC, BARD1, STK38, RAD21L1, CIB1,
CCNK, THBS1, TULP3, HUS1B, NSMCE2, SELENOS, ELOF1, DDB2, CBX5, MIR448, MGMT, MPL, TIPIN, PRDX2, YOD1, NOTCH1, PYHIN1, RFC4, TFEB, GTF2H4, SFN, DOT1L, METTL1, MAP1LC3B, AJUBA,
POLA1, RRAGD, GCN1, EXO1, PLEKHA1, SMC1A, NCCRP1, RNF7, MIR106B, TRIM25, FBP1, MMP2, MAPKAPK2, PNPLA8, CAB39, CRYGD, KRAS, PAK1, POLD2, MAP2K2, MYB, SIRT7, KIF22, EIF2B5, BMP7,
FMR1, SIRT3, ERCC5, RINT1, HLA-G, UBQLN1, SRXN1, MCM5, ASCC3, CLOCK, TNFRSF1A, ACTB, MIR107, NRBP2, TRIM28, NBR1, MOAP1, LPCAT3, HSPB8, NUAK2, SEH1L, CREBRF, NUPR1, YJU2, PEX13,
CANX, ECT2, MIR214, DNAJC3, REV1, MSX1, CASTOR1, GPR37, NCK1, HSP90AA2P, ZMYND8, SELENOK, CENPS, SOD2, TRPA1, RBBP5, HTRA2, CIP2A, DNAJA4, DHFRP1, SMARCB1, POLR2I, NDRG1, GSTP1, ZKSCAN3,
MORC2, MUC1, TNFRSF1B, ZNF580, NME3, RCN3, TMX1, MSH4, CAPN3, ITPR1, MIR22, HERPUD1, NPEPPS, FCGR2B, C1QBP, BRAT1, BRCA1, RNF5, CDC7, HM13, RPA3, HSF1, NFATC2, MIR92A1, FANCD2,
ADCY2, METTL3, DTX3L, MAPKAP1, RNF152, DDRGK1, DEK, MIR20B, MAP3K13, RNASEH2B, RPL26, CHEK2, GINS2, DDIT4, DERL2, VRK3, APBB1, SUPT20H, WAC, HILPDA, SUPT7L, LETM1, STK25, PPP4R3C, RAD50,
ZNF668, CETN2, WHR1, AMFR, MRNIP, SMDT1, PAGE4, TSC2, SAXO1, DDX5, FBXO6, GRN, EXO5, PAK4, EID3, RELA, RPS6KA1, CDKN1A, MCM4, PSENEN, PPP5C, FAM168A, ZFYVE26, PSMA5, BECN2,
SFRP2, CALR3, RRM1, ATAD3A, NOS3, SLC2A1, REXO4, RAD23B, RAD18, GPX7, MAN1A2, FBXO4, HELLS, CAV1, GATA6, MAP2K1, MYC, ASTE1, RAD51, XRCC5, ETAA1, DCLRE1A, IL6, CAT, ANKS4B,
GRB2, CTLA4, WIPI1, MAPK7, RGCC, MAP3K5, SOCS5, MTMR3, ACER2, MAGEA3, CDK3, MACROH2A1, TAF7, RTN4RL2, UBE2W, SMC6, SESN2, MCM7, CASP3, AGER, CCND1, BTK, RECQL5, TAF5L, CDC5L,
THY1, DTL, BRCA2, XRCC2, CARD9, ALDH3B1, MACROD2, DNAJB9, FOXN3, TRIM39, FOS, TNFAIP3, STAU2, APLF, EFHD1, ADCY1, NFAT5, HDAC3, BBC3, MORC3, BRSK1, IL18RAP, POLQ, MAPK8, TMEM33,
ANKRD1, VAMP8, CEBPA, STK26, INSIG1, H2AC25, TMEM67, PRKAG2, SREBF2, ACKR3, USP22, SOD3, ERCC3, MIR590, IL1A, USP44, KDM4D, UBE2J1, KCNK3, PIF1, FLCN, XRCC4, MBTD1, MCU, PHF10,
SCN7A, DERL1, PSMB5, FTO, TMBIM4, PRKAG1, PPP2R5C, ALKBH3, SEC16A, ZBTB40, CTNNA1, HAS2, TTF2, TMBIM6, CASP2, TMUB2, HSBP1, PRKACB, PAXX, STOX1, EIF2AK2, USP9X, KRT20, TRAF5, BCL2L10,
KLF4, SHLD2, BATF, PTTG1IP, SNAI1, CUL4B, GNB1L, ACTL6B, RTEL1, ATM, MARCHF6, MAPK10, GPX8, HELB, UIMC1, VAPB, INPP5F, ZBTB1, PALB2, MLH1, SNCA, CHCHD2, ADPRS, SNAP47, ASS1,
SHLD3, YY1, SP1, SP7, GTF2H2, FGF10, CCM2, SLC2A4, MLST8, PIK3CA, DAPK1, ARHGEF10L, PPP1CA, ZBTB7A, RIPK3, ERCC6, REV3L, ATG14, HRK, PSMA4, TM7SF3, BTG2, ACTR8, TAF1, NUDT2,
ERO1A, FBXW7, RNF186, NFE2L3, POLDIP2, PRDX3, NSD2, SLC4A11, TNFRSF10B, STUB1, KDM2A, MSH6, TAF6L, TNP1, TGFB2, EEPD1, XNDC1N, POT1, CEBPD, UHRF1, SERP1, SMARCAL1, RPS27L, SLC8A1, GDF15,
SFR1, TP53BP1, CEBPB, YEATS4, ABCC1, ZBTB4, SLC6A6, GNAS, ADCY7, SHLD1, ACTL6A, ABCD1, ERP44, CCNB1, USP14, PLK5, BIRC2, CDC14B, POLL, CLCA1, UPF1, EPHA4, SFPQ, AK4, BID,
PRKAR1B, B2M, TMCO1, CBX3, SLC11A2, TFPT, PAM, AIF1, E2F7, CREB3L1, FANCL, DDR2, TPT1, GSTM2, GTF2H2C_2, SNAI2, ATP23, RNF34, RIPK1, BCL2L2, BCL7C, CREB3L2, SMARCA2, C14orf39, SLX1A,
PAK2, PRKCI, APEX1, FGF1, PARP1, FER, BCL6, ASNS, TREX1, KMT5C, BIRC3, ATP13A2, HSPD1, TNFRSF11A, BLM, CBX1, PEX2, PRPF19, DPF3, PTPN1, DMC1, SMARCA4, CYREN, DCAF11, SMARCD2,
ATG10, DCLRE1C, SPP1, IL26, ABL1, SMARCD1, BRF2, UFM1, ERO1B, FAF2, STC2, DCUN1D5, TIMELESS, UBE4B, SGTA, DMAP1, EIF2AK1, PIK3R2, PPP4C, MAPK3, MTARC2, EDEM2, PYCR2, DHFR, CSNK2A2,
SETD2, CXCL10, MEIOB, PMS1, MIR103A1, UBA5, SWI5, COPS3, UCP2, PPARA, CREB3, SPIRE2, MCM2, UBE2A, KCND2, CYGB, NGB, FBXO27, EYA1, SYCP1, SETX, EPC1, CRY1, TTC5, MAGEF1,
ASCC1, SCARF1, MAPK13, CARTPT, BABAM1, DYRK1A, LMNA, APTX, SLFN11, SQSTM1, CDKN2B, TTI1, NRDE2, OPRD1, CCDC47, EP300, PPIF, MAP2K4, AKIRIN2, PIAS1, PDCD6, RPS3, ZDHHC16, GSTM3, TP63,
TNF, PBRM1, RNF175, IER3, ABI3, AXIN1, UBXN1, BECN1, CFL1, KAT6A, MET, MIR200C, GLRX2, ERCC6L, PTGIS, CNOT12, TENT4A, UNG, PIAS2, ENDOG, PNPT1, TARDBP, SURMIR, USP51, REC8,
NEIL2, SIRT2, VHL, DYRK3, TDG, APC, PCSK9, ERCC2, SCAMP5, BCL2L1, LRRC8D, ATRX, SLC8A3, ATP1A1, MRGBP, TPR, OTUB1, FICD, RMI1, TBX3, TRAP1, CPEB1, ARID2, ABL2, ANP32A,
RAD51C, RAD54B, RAD17, RFC1, NKX3-1, USP7, CRIP1, ATF6, ABCB10, PSMB3, TMEM129, SAR1A, EGLN1, DAG1, SWSAP1, ENO1, PSMB2, MMS22L, MBTPS1, SUMO1, TREM2, MIR133A1, PACRG, KLF2, CASR,
ADAM8, BRIP1, RCSD1, TRIAP1, TEX15, HIKESHI, CA3, RELB, MAPK12, LIG3, VCPIP1, HIF1A, RNF145, TRPM2, KLHL15, ATXN3L, CPEB2, RGMA, TERF2IP, ISL1, GRM5, RAD52, RBM11, SZT2, NLK,
SERP2, ULK1, PGK1, VAMP7, PRKAR2A, ATP2A2, CTBP1-DT, DNAJC10, ERCC1, MAP1B, PPP4R2, NPC1L1, ATF6B, CHKA, PIK3CB, CENPX, SAMTOR, APOD, PDK3, INTS7, DAB2IP, RNF183, SRF, PSMC6, RACK1,
WDR45, IKBKE, MRE11, TRIM13, EEF1D, TSNAX, RAD23A, PRMT6, PSMA7, PRAP1, KAT5, AKT1, MIR17, IRAK1, DDB1, CEP63, WDHD1, GADD45A, NEURL4, PSMB6, ACTR5, CBS, PPIA, TPM1, INSIG2,
ATXN3, FAF1, SLC29A1, FADS1, CIDEB, WDR59, USP13, ATF3, ASB11, CHEK1, CIAPIN1, ZBTB7B, MMP14, PLK1, NABP2, PPP1R15A, POLH, SMARCA5, ROCK2, MCL1, WNT1, CD44, RPAP2, ZCWPW1, HSP90AB2P,
WDR33, SIGMAR1, NDOR1, GTF2H3, ASH2L, USP1, PEX10, APP, EPC2, MIR221, MB, NLRP3, CAPN2, TMEM117, RPA1, EDEM1, STK24, RPTOR, JUN, USP10, MBTPS2, HERPUD2, PINK1, FYN, ATP7A,
BIRC8, RECQL, CASP9, UBE2J2, PRKAG3, GSK3B, DNAJA2, EP400, SMARCAD1, PDIA4, AQP3, PRMT1, FXN, LAMP2, OXSR1, ALOX5, CCAR2, GABARAPL3, MIOS, CDK5RAP3, KCMF1, SIRT6, ERCC6L2, TRADD, PEX14,
CXCL8, RNF4, PSMA1, DPF1, TMEM258, TOP3B, CORO2B, VAV3, HAPSTR1, NSMCE3, GAS2L1, FBXO2, VASH1, MNDA, SEMA4C, FEM1B, UBA7, AMBRA1, UBE2E2, BHLHA15, WDR48, YY2, HDAC6, NRBF2, IGF2BP1,
RNF111, AP5S1, SPDYA, LRRC8E, SIRPA, DNAJB2, NOD2, FBH1, MAPKAPK5, TP53, TONSL, SF3B5, OS9, BCL2, PIK3R1, UBE2G2, TST, ATF4, TXNDC12, TADA1, MORF4L2, AQP11, BRD8, RNF103, FANCB,
MPND, TWIST1, MAP1LC3A, MCM10, RBM4, ERN1, TAF4, PRDX5, DDIT3, RTCA, HSPA8, GPR37L1, WAS, DGCR8, RFWD3, GSR, UBA1, PLIN3, UFL1, OGG1, MIR146A, FADS2, OMG, EGLN3, IGBP1,
TRIR, SYVN1, PRIMPOL, DNAJB1, MAP2K7, TADA2B, USP47, MORF4L1, BAX, MEAF6, STING1, MIR34A, SIPA1, COXFA4L2, NR1H2, BNIP3, INAVA, PRKN, MDM2, GFRAL, RIOX1, WDR76, TP73, MCM9, NEK11,
MIR217, MIR199A1, BGLAP, SPRING1, GABARAPL2

Exact source: GO:0033554
